Organism: Macaca mulatta
Source: Gene Ontology annotations
Aspect: biological process
Evidence codes: IEA electronic annotation

Genes annotated directly (1):
- STX3 (syntaxin 3): involved in, IEA

Further genes annotated to more specific terms (81):
STX5 VAMP3 CLTRN SAMD9 VAMP4 VPS18 STX11 MYH9 NKD2 SYT11 STXBP2 RAB20 ATL3 GOSR2 BET1 STX7 RAB14 RAB7B RUFY1 CAV2 SOX30 SNCA RAB39A STX16 SYT7
USO1 RUFY4 YIPF4 STX6 STX2 PRRT2 MYH10 RAB8A STX1B VAMP2 SNAP23 YIPF5 SNAP25 ATL2 VPS16 RUBCNL TOM1 VCPIP1 STX17 VAMP8 STX4 STX1A BNIP1 PIP4K2A STX19
SYT4 SNAP47 SEC22B TLK1 SNAP29 RAB2A RAB34 STX10 GOSR1 VTI1A TGFBRAP1 VTI1B PIP4K2B VPS8 ATL1 VPS39 VPS33A PIKFYVE TMEM175 C9orf72 VPS41 PLEKHM1 CLN3 EEA1 STXBP1
ATP13A2 YKT6 VAMP7 RAB7A VAMP1 ANKFY1

GO term: organelle membrane fusion
The joining of two lipid bilayers to form a single organelle membrane.
Identifier: GO:0090174
Parent terms: is a organelle fusion; is a membrane fusion
Child terms with annotated genes: vesicle fusion (77); endoplasmic reticulum membrane fusion (5)
